Organism: Gallus gallus
Source: Gene Ontology annotations
Aspect: biological process
Evidence codes: IEA electronic annotation

Genes annotated directly: involved in, IEA (6):
- NOTCH1 (notch 1)
- BMP7 (bone morphogenetic protein 7)
- BMP5 (bone morphogenetic protein 5)
- JAG1 (jagged canonical Notch ligand 1)
- HAND1 (heart and neural crest derivatives expressed 1)
- NKX2-5 (NK2 homeobox 5)

Further genes annotated to more specific terms (31):
A0A8V0XY91 ADAMTS19 ATVR1 BMP4 BMPR1A BMPR2 FGF8 GATA4 GATA6 HES1 HEYL ID2 ISL1 LRP2 NOG NOS3 NOTCH2 NRP2 PARVA PROX1 RBPJ SEMA3C SLIT2 SLIT3 SMAD6
SOX11 TBX2 TBX20 TGFB2 ZFPM1 ZFPM2

GO term: cardiac septum morphogenesis
The process in which the anatomical structure of a cardiac septum is generated and organized. A cardiac septum is a partition that separates parts of the heart.
Identifier: GO:0060411
Synonyms: heart septum morphogenesis
Parent terms: is a anatomical structure morphogenesis; part of cardiac chamber morphogenesis; part of cardiac septum development
Child terms with annotated genes: outflow tract septum morphogenesis (16); foramen ovale closure (1); ventricular septum morphogenesis (21); atrial septum morphogenesis (10)
